Organism: Arabidopsis thaliana
Source: Gene Ontology annotations (part 1 of 2)
Aspect: cellular component
Evidence codes: HDA high-throughput direct assay; IBA biological aspect of ancestor; IDA direct assay; IEA electronic annotation; ISS sequence or structural similarity; TAS traceable author statement

Genes annotated directly (881):
- SMC5: located in, HDA PMID:21533090
- CYP71A20 (cytochrome P450, family 71, subfamily A, polypeptide 20): located in, HDA PMID:21533090
- AT2G12400: located in, HDA PMID:21533090
- RPS5A: located in, HDA PMID:21533090
- AT4G30100: located in, HDA PMID:21533090
- PRP3: located in, HDA PMID:21533090
- AT2G34040: located in, HDA PMID:21533090
- AT3G42723: located in, HDA PMID:21533090
- IMK2: located in, HDA PMID:21533090
- HMA4: located in, HDA PMID:21533090
- JAL34: located in, HDA PMID:21533090
- AT1G05150: located in, HDA PMID:21533090
- AT3G53730: located in, HDA PMID:21533090
- AT1G33120: located in, HDA PMID:21533090
- PGIP2: located in, HDA PMID:21533090
- AT2G36160: located in, HDA PMID:21533090
- AT1G73620: located in, HDA PMID:21533090
- GTR1: located in, HDA PMID:21533090
- AT5G44630: located in, HDA PMID:21533090
- ABCA10: located in, HDA PMID:21533090
- AT1G50180: located in, HDA PMID:21533090
- AT3G53990: located in, HDA PMID:21533090
- GPK1: located in, HDA PMID:21533090
- AT5G42570: located in, HDA PMID:21533090
- AMT1;1: located in, HDA PMID:21533090
- ACT11: located in, HDA PMID:21533090
- LINC3: located in, HDA PMID:21533090
- TCH3: located in, HDA PMID:21533090
- PAPP2C: located in, HDA PMID:21533090
- PATL1: located in, HDA PMID:21533090
- CLV1: part of, IDA PMID:23394827
- NAP57: located in, HDA PMID:21533090
- GLR5: located in, HDA PMID:21533090
- HA1: located in, HDA PMID:21533090
- SYP122: located in, HDA PMID:21533090
- AT3G02080: located in, HDA PMID:21533090
- AT1G75370: located in, HDA PMID:21533090
- AT5G15200: located in, HDA PMID:21533090
- CRT1a: located in, HDA PMID:21533090
- NRAMP3: located in, HDA PMID:21533090
- ATPI4K ALPHA: located in, HDA PMID:21533090
- EDA40 (Zinc finger (C3HC4-type RING finger) family protein): located in, HDA PMID:21533090
- SEC15B: located in, HDA PMID:21533090
- AT4G27090: located in, HDA PMID:21533090
- TAF4B: located in, HDA PMID:21533090
- FBA8: located in, HDA PMID:21533090
- DGR2 (transmembrane protein, putative (Protein of unknown function, DUF642)): located in, HDA PMID:21533090
- CEV1: located in, HDA PMID:21533090
- PDLP4: is active in, IBA | located in, IDA PMID:18215111; IEA
- AT3G09440: located in, HDA PMID:21533090
- IMPA-2: located in, HDA PMID:21533090
- EARLI1: located in, IDA PMID:26203923
- AT2G10940: located in, HDA PMID:21533090
- RAB6A: located in, HDA PMID:21533090
- PRK3: located in, HDA PMID:21533090
- AT3G20370: located in, HDA PMID:21533090
- BBC1: located in, HDA PMID:21533090
- BON1: located in, HDA PMID:21533090
- EMB2107 (26S proteasome regulatory subunit, putative (RPN5)): located in, HDA PMID:21533090
- AT4G27450: located in, HDA PMID:21533090
- AT2G41840: located in, HDA PMID:21533090
- PIN7: located in, HDA PMID:21533090
- GCP4: located in, HDA PMID:21533090
- AT1G20220: located in, HDA PMID:21533090
- EMB1080: located in, HDA PMID:21533090
- AT5G25754: located in, HDA PMID:21533090
- UBP13: located in, HDA PMID:21533090
- EMB2753: located in, HDA PMID:21533090
- RGP3: located in, HDA PMID:21533090
- GGT1: located in, HDA PMID:21533090
- CAT3: located in, HDA PMID:21533090
- NRPB2: located in, HDA PMID:21533090
- ACT8 (actin 8): located in, HDA PMID:21533090
- AT3G52470: is active in, IBA | located in, HDA PMID:21533090
- HSP81-2: located in, HDA PMID:21533090
- TET7: is active in, IBA | located in, HDA PMID:21533090
- AIM1: located in, HDA PMID:21533090
- EXL2: located in, HDA PMID:21533090
- AT1G54010: located in, HDA PMID:21533090
- AT5G09510: located in, HDA PMID:21533090
- PP5.2: located in, HDA PMID:21533090
- UPL1: located in, HDA PMID:21533090
- AT2G27090: located in, HDA PMID:21533090
- CHR4: located in, HDA PMID:21533090
- AT1G07940: located in, HDA PMID:21533090
- HSC70-1: located in, HDA PMID:21533090
- AT2G17930: located in, HDA PMID:21533090
- LCR68: located in, HDA PMID:21533090
- AT1G65180: located in, HDA PMID:21533090
- VGDH1: located in, HDA PMID:21533090
- AT1G24160: located in, HDA PMID:21533090
- EDA5: located in, HDA PMID:21533090
- XIK: located in, HDA PMID:21533090
- PDLP2: is active in, IBA | located in, IDA PMID:18215111; IEA
- PLDALPHA1: located in, HDA PMID:21533090
- ARFA1E: located in, HDA PMID:21533090
- AT5G25100: located in, HDA PMID:21533090
- FIP37 (FKBP12 interacting protein 37): located in, HDA PMID:21533090
- AT4G25580: located in, HDA PMID:21533090
- AT4G30790: located in, HDA PMID:21533090
- CYP705A23: located in, HDA PMID:21533090
- AT5G50000: located in, HDA PMID:21533090
- UNE10: located in, HDA PMID:21533090
- RPL27AB (Ribosomal protein L18e/L15 superfamily protein): located in, HDA PMID:21533090
- AT1G58684: located in, HDA PMID:21533090
- AT4G12490: located in, IDA PMID:26203923
- ERD10: located in, HDA PMID:21533090
- AT3G22220: located in, HDA PMID:21533090
- AT5G01280: located in, HDA PMID:21533090
- AT5G60930: located in, HDA PMID:21533090
- AT2G40510: located in, HDA PMID:21533090
- BIP1: located in, HDA PMID:21533090
- AT5G42785: located in, HDA PMID:21533090
- ATKRS-1 (lysyl-tRNA synthetase 1): located in, HDA PMID:21533090
- AT1G11820: located in, IDA PMID:36139431
- AT1G51850: located in, HDA PMID:21533090
- NAT8: located in, HDA PMID:21533090
- HTA6: located in, HDA PMID:21533090
- AT5G49990: located in, HDA PMID:21533090
- AT4G16500: located in, HDA PMID:21533090
- AT5G58880: located in, HDA PMID:21533090
- TIR: located in, HDA PMID:21533090
- AT2G37050: located in, HDA PMID:21533090
- AT5G20950: located in, HDA PMID:21533090
- AT4G14165: located in, HDA PMID:21533090
- MAP65-5: located in, HDA PMID:21533090; IEA
- AT4G34670: located in, HDA PMID:21533090
- EHD1: located in, HDA PMID:21533090
- RPS15A: located in, HDA PMID:21533090
- VAB1: located in, HDA PMID:21533090
- AT3G20820: located in, HDA PMID:21533090
- EXPA4: located in, HDA PMID:21533090
- DJ1A: located in, HDA PMID:21533090
- AT2G31610: located in, HDA PMID:21533090
- RS27A (ribosomal protein S27): located in, HDA PMID:21533090
- ckl8: located in, IDA PMID:16126836; IEA
- ABCC6: located in, HDA PMID:21533090
- AT5G24430: located in, HDA PMID:21533090
- EMB3010: located in, HDA PMID:21533090
- FH8: located in, IDA PMID:16313636; IEA
- AT1G59359: located in, HDA PMID:21533090
- AT1G18540: located in, HDA PMID:21533090
- TRX5: located in, HDA PMID:21533090
- GTR2: located in, HDA PMID:21533090
- SUS1: located in, HDA PMID:21533090
- ATERDJ3A: located in, HDA PMID:21533090
- AT2G21930: located in, HDA PMID:21533090
- SAR1: located in, HDA PMID:21533090
- AMT1;4: located in, HDA PMID:21533090
- ABCB1: located in, HDA PMID:21533090
- AT3G45093: located in, HDA PMID:21533090
- FRS3: located in, HDA PMID:21533090
- Tudor2: located in, HDA PMID:21533090
- AT5G48360: colocalizes with, IDA PMID:30113309; IBA
- RPL16A: located in, HDA PMID:21533090
- PGK (phosphoglycerate kinase): located in, HDA PMID:21533090
- FP6: located in, HDA PMID:21533090
- AT2G29510: located in, HDA PMID:21533090
- AT4G27270: located in, HDA PMID:21533090
- FBA6: located in, HDA PMID:21533090
- ADK1: located in, HDA PMID:21533090
- SGR2: located in, HDA PMID:21533090
- P40: located in, HDA PMID:21533090
- J3: located in, HDA PMID:21533090
- AT2G05920: located in, HDA PMID:21533090
- emb2458: located in, HDA PMID:21533090
- AT4G26020: located in, IDA PMID:16903353; IEA
- HVA22C: located in, HDA PMID:21533090
- STP1 (sugar transporter 1): located in, HDA PMID:21533090
- AT3G62900: located in, HDA PMID:21533090
- GSR 1: located in, HDA PMID:21533090
- AT4G12670: located in, HDA PMID:21533090
- MVP1 (GDSL-like Lipase/Acylhydrolase superfamily protein): located in, HDA PMID:21533090
- PIN1AT: located in, HDA PMID:21533090
- PFL: located in, HDA PMID:21533090
- AT3G51250: located in, HDA PMID:21533090
- AT4G15730: located in, HDA PMID:21533090
- ABCG31: located in, HDA PMID:21533090
- AT5G15550: located in, HDA PMID:21533090
- AT1G67120: located in, HDA PMID:21533090
- HAP6 (ribophorin II (RPN2) family protein): located in, HDA PMID:21533090
- AT3G28710 (ATPase, V0/A0 complex, subunit C/D): located in, HDA PMID:21533090
- AT4G06534: located in, HDA PMID:21533090
- AT1G08360: located in, HDA PMID:21533090
- RPS15: located in, HDA PMID:21533090
- JR1: located in, HDA PMID:21533090
- AT5G44380: located in, HDA PMID:21533090
- AT1G53420: located in, HDA PMID:21533090
- AT5G25757: located in, HDA PMID:21533090
- AT5G35940: located in, HDA PMID:21533090
- AT3G15120: located in, HDA PMID:21533090
- RPS5B: located in, HDA PMID:21533090
- AHA10: located in, HDA PMID:21533090
- VAMP721: located in, HDA PMID:21533090
- DL1E: located in, HDA PMID:21533090
- ATMRK1: located in, HDA PMID:21533090
- PIP3: located in, HDA PMID:21533090
- AT1G07660 (Histone superfamily protein): located in, HDA PMID:21533090
- TED3: located in, HDA PMID:21533090
- ATM1: is active in, IDA PMID:37306290 | located in, IEA
- RALFL22: located in, HDA PMID:21533090
- BEL1: located in, HDA PMID:21533090
- PEN3: located in, HDA PMID:21533090
- SYP71 (syntaxin of plants 71): located in, HDA PMID:21533090
- sks3: located in, HDA PMID:21533090
- HB4: located in, HDA PMID:21533090
- ACA8: located in, HDA PMID:21533090
- AAE3: located in, HDA PMID:21533090
- AT3G24830: located in, HDA PMID:21533090
- BIG: located in, HDA PMID:21533090
- RHD4 (Phosphoinositide phosphatase family protein): located in, HDA PMID:21533090
- TES (ATP binding microtubule motor family protein): located in, HDA PMID:21533090
- ACX1: located in, HDA PMID:21533090
- NRPB1: located in, HDA PMID:21533090
- PGIP1: located in, HDA PMID:21533090
- AT1G64180: located in, HDA PMID:21533090
- TET3: is active in, IBA | located in, HDA PMID:21533090; IDA PMID:26417009
- MS2: located in, HDA PMID:21533090
- ATMS1: located in, HDA PMID:21533090
- ATLIG4: located in, HDA PMID:21533090
- CPK21: located in, HDA PMID:21533090
- FTIP1: located in, IDA PMID:22529749; IEA
- CRK2 (cysteine-rich RLK (RECEPTOR-like protein kinase) 2): located in, HDA PMID:21533090
- AT1G78830 (Curculin-like (mannose-binding) lectin family protein): located in, HDA PMID:21533090
- AT3G02740: located in, HDA PMID:21533090
- AT5G58450: located in, HDA PMID:21533090
- scpl46: located in, HDA PMID:21533090
- TUA6: located in, HDA PMID:21533090
- SUC1 (sucrose-proton symporter 1): located in, HDA PMID:21533090
- DGL1: located in, HDA PMID:21533090
- HMGS (hydroxymethylglutaryl-CoA synthase / HMG-CoA synthase / 3-hydroxy-3-methylglutaryl coenzyme A synthase): located in, HDA PMID:21533090
- AT1G09620: located in, HDA PMID:21533090
- AT5G60390: located in, HDA PMID:21533090
- RLK902: located in, HDA PMID:21533090
- AT1G32090: located in, HDA PMID:21533090
- AT5G22460: located in, HDA PMID:21533090
- AT2G19120: located in, HDA PMID:21533090
- SKS6: located in, HDA PMID:21533090
- EXO70A1: located in, HDA PMID:21533090
- GSL12 (glucan synthase-like 12): located in, IDA PMID:36645916
- CRB: located in, HDA PMID:21533090
- ARLA1C: located in, HDA PMID:21533090
- MLO2: located in, HDA PMID:21533090
- SHM4: located in, HDA PMID:21533090
- CYP71B29: located in, HDA PMID:21533090
- AT1G03220: located in, HDA PMID:21533090
- XPO1B: located in, HDA PMID:21533090
- AT4G15630: located in, HDA PMID:21533090
- YAK1 (YAK1-like protein 1): located in, HDA PMID:21533090
- AT1G18810 (phytochrome kinase substrate-like protein): located in, HDA PMID:21533090
- AT4G31270: located in, HDA PMID:21533090
- NDPK1: located in, HDA PMID:21533090
- ROS4: located in, HDA PMID:21533090
- NUP155: located in, HDA PMID:21533090
- AT5G14030: located in, HDA PMID:21533090
- AT3G54200: located in, HDA PMID:21533090
- ALPHA-SNAP2: located in, HDA PMID:21533090
- AT3G32330: located in, HDA PMID:21533090
- ZW9: located in, HDA PMID:21533090
- AT5G11370: located in, HDA PMID:21533090
- AT4G34150: located in, HDA PMID:21533090
- RPS6: located in, HDA PMID:21533090
- AT1G53210: located in, HDA PMID:21533090
- AT3G61820: located in, HDA PMID:21533090
- AT5G51970 (GroES-like zinc-binding alcohol dehydrogenase family protein): located in, HDA PMID:21533090
- ABCC1: located in, HDA PMID:21533090
- MBD9: located in, HDA PMID:21533090
- AT2G26120: located in, HDA PMID:21533090
- GRF1: located in, HDA PMID:21533090
- PIP1;5: located in, HDA PMID:21533090
- TUA3: located in, HDA PMID:21533090
- AT4G29410: located in, HDA PMID:21533090
- AT3G57880 (Calcium-dependent lipid-binding (CaLB domain) plant phosphoribosyltransferase family protein): located in, HDA PMID:21533090
- AT1G04040: located in, HDA PMID:21533090
- AT5G59690: located in, HDA PMID:21533090
- BAG7: located in, HDA PMID:21533090
- AT5G02450: located in, HDA PMID:21533090
- ABCC3: located in, HDA PMID:21533090
- AT3G05220: located in, HDA PMID:21533090
- NRPA1: located in, HDA PMID:21533090
- EXPB3: located in, HDA PMID:21533090
- DL3: located in, HDA PMID:21533090
- BTI3: located in, HDA PMID:21533090
- PDLP3: is active in, IBA | located in, IDA PMID:18215111; IEA
- ROC7: located in, HDA PMID:21533090
- AZI1: located in, HDA PMID:21533090; IDA PMID:23602565; IDA PMID:26203923; IEA
- EXLA1: located in, HDA PMID:21533090
- C4H: located in, HDA PMID:21533090
- ADF3 (actin depolymerizing factor 3): located in, HDA PMID:21533090
- RAB1C: located in, HDA PMID:21533090
- AT5G19510: located in, HDA PMID:21533090
- PAP10: located in, HDA PMID:21533090
- ABCB11: located in, HDA PMID:21533090
- AT2G43795: located in, HDA PMID:21533090
- GLL22: located in, HDA PMID:21533090
- ACO1: located in, HDA PMID:21533090
- UBA1: located in, HDA PMID:21533090
- AT2G05830: located in, HDA PMID:21533090
- DL1: located in, HDA PMID:21533090
- AT3G02880: located in, HDA PMID:21533090
- SAP7: located in, HDA PMID:21533090
- BIP2: located in, HDA PMID:21533090
- ULP1A: located in, HDA PMID:21533090
- AT2G45820: is active in, IBA | located in, IDA PMID:31575745
- AT5G56460: located in, HDA PMID:21533090
- MSL6: located in, HDA PMID:21533090
- AT3G52100: located in, HDA PMID:21533090
- c-NAD-MDH2: located in, HDA PMID:21533090
- AT5G16130: located in, HDA PMID:21533090
- AT5G24010: located in, HDA PMID:21533090
- AT5G17980: located in, HDA PMID:21533090
- LRX3 (Leucine-rich repeat (LRR) family protein): located in, HDA PMID:21533090
- ASN2: located in, HDA PMID:21533090
- AT2G47610: located in, HDA PMID:21533090
- GRP7 (cold, circadian rhythm, and rna binding 2): located in, HDA PMID:21533090
- ADL6: located in, HDA PMID:21533090
- AT3G27910: located in, HDA PMID:21533090
- SWN: located in, HDA PMID:21533090
- AT2G41620: located in, HDA PMID:21533090
- PDIL5-2: located in, HDA PMID:21533090
- AT4G26950: located in, HDA PMID:21533090
- AT3G07110: located in, HDA PMID:21533090
- AT1G22930: located in, HDA PMID:21533090
- CSLC12: located in, HDA PMID:21533090
- AT1G07930 (GTP binding Elongation factor Tu family protein): located in, HDA PMID:21533090
- AT5G02610: located in, HDA PMID:21533090
- PUMP1: located in, HDA PMID:21533090
- EMB2813: located in, HDA PMID:21533090
- TRX3: located in, HDA PMID:21533090
- FER: located in, HDA PMID:21533090
- BGLU15: located in, HDA PMID:21533090
- AT3G62120 (Class II aaRS and biotin synthetases superfamily protein): located in, HDA PMID:21533090
- AT5G22140: located in, HDA PMID:21533090
- SR1: located in, HDA PMID:21533090
- RECQ4A: located in, HDA PMID:21533090
- AT3G19080: located in, HDA PMID:21533090
- AT3G60920: located in, HDA PMID:21533090
- NOP56 (NOP56-like pre RNA processing ribonucleoprotein): located in, HDA PMID:21533090
- AT2G46520: located in, HDA PMID:21533090
- ACR4 (ACT domain repeat 4): part of, IDA PMID:23394827
- AT3G15180: located in, HDA PMID:21533090
- AT4G12690: located in, HDA PMID:21533090
- ABCB17: located in, HDA PMID:21533090
- AT3G04840: located in, HDA PMID:21533090
- SEC10b: located in, IDA PMID:21533090
- sks4: located in, HDA PMID:21533090
- GLN1;5: located in, HDA PMID:21533090
- TRM4: located in, HDA PMID:21533090
- XW6: located in, HDA PMID:21533090
- AT5G56710: located in, HDA PMID:21533090
- NRS/ER: located in, HDA PMID:21533090
- PPC2 (phosphoenolpyruvate carboxylase 2): located in, HDA PMID:21533090
- P5CS2: located in, HDA PMID:21533090
- AT2G21580: located in, HDA PMID:21533090
- ACT1: located in, HDA PMID:21533090
- TIL: located in, HDA PMID:21533090
- NPSN12: located in, HDA PMID:21533090
- MEE9: located in, IDA PMID:28865150
- EMB2754 (Vacuolar sorting protein 39): located in, HDA PMID:21533090
- HA3: located in, HDA PMID:21533090
- AT5G16590: located in, HDA PMID:21533090
- AT5G40340: located in, HDA PMID:21533090
- AT1G23880: located in, HDA PMID:21533090
- AT5G41670 (6-phosphogluconate dehydrogenase family protein): located in, HDA PMID:21533090
- CSI1: located in, HDA PMID:21533090
- SKU5: located in, HDA PMID:21533090
- AT4G01410: is active in, IBA | located in, HDA PMID:21533090
- AT2G17970: located in, HDA PMID:21533090
- SYP111 (syntaxin of plants 111): located in, HDA PMID:21533090
- RCY1: located in, HDA PMID:21533090
- PBP1: located in, HDA PMID:21533090
- AT3G14840 (Leucine-rich repeat transmembrane protein kinase): located in, HDA PMID:21533090
- AT3G45930: located in, HDA PMID:21533090
- NSF: located in, HDA PMID:21533090
- AT4G33060: located in, HDA PMID:21533090
- AT3G28715: located in, HDA PMID:21533090
- AT5G26280: located in, HDA PMID:21533090
- GTB1: located in, HDA PMID:21533090
- AT3G52060: located in, IDA PMID:23469135
- AT1G65570: located in, HDA PMID:21533090
- NAP12: located in, HDA PMID:21533090
- XYL1 (alpha-xylosidase 1): located in, HDA PMID:21533090
- AT3G12870: located in, HDA PMID:21533090
- AT3G07540: colocalizes with, IBA | located in, IEA
- GRF10: located in, HDA PMID:21533090
- TAF2: located in, HDA PMID:21533090
- AT5G19760 (Mitochondrial substrate carrier family protein): located in, HDA PMID:21533090
- SEC6: located in, HDA PMID:21533090
- PHB7 (prohibitin 7): located in, HDA PMID:21533090
- BGLU22: located in, HDA PMID:21533090
- GRF3: located in, HDA PMID:21533090
- SCPL45: located in, HDA PMID:21533090
- VHA-A (vacuolar ATP synthase subunit A): located in, HDA PMID:21533090
- BGLU18: located in, HDA PMID:21533090
- NET1A: located in, IDA PMID:22840520; IEA
- AT1G61690: located in, HDA PMID:21533090
- SYP132: located in, HDA PMID:21533090
- AT3G09100: located in, HDA PMID:21533090
- AT2G09990 (Ribosomal protein S5 domain 2-like superfamily protein): located in, HDA PMID:21533090
- AT5G58090: located in, HDA PMID:21533090
- AT1G69840: located in, HDA PMID:21533090
- AT1G78060: located in, HDA PMID:21533090
- AT5G05010: located in, HDA PMID:21533090
- AT3G08530: located in, HDA PMID:21533090
- AT3G55430: located in, HDA PMID:21533090
- UCC2: located in, HDA PMID:21533090
- AT5G44400: located in, HDA PMID:21533090
- AT5G37620: located in, HDA PMID:21533090
- NUA: located in, HDA PMID:21533090
- RP1: located in, HDA PMID:21533090
- GDI2: located in, HDA PMID:21533090
- AT1G30600: located in, HDA PMID:21533090
- AT5G16120: located in, HDA PMID:21533090
- PTR1: located in, HDA PMID:21533090
- PDCB3: is active in, IBA | located in, IDA PMID:19223515; IEA
- AT4G19410: located in, HDA PMID:21533090
- RGP5: located in, HDA PMID:21533090
- AT1G67430 (Ribosomal protein L22p/L17e family protein): located in, HDA PMID:21533090
- AT5G27120: located in, HDA PMID:21533090
- TRN2: is active in, IBA | located in, HDA PMID:21533090
- SUC5: located in, HDA PMID:21533090
- NHL3: is active in, IBA | located in, HDA PMID:21533090
- AT4G20830: located in, HDA PMID:21533090
- AT2G45710: located in, HDA PMID:21533090
- EIF4A1 (eukaryotic translation initiation factor 4A1): located in, HDA PMID:21533090
- NAF1: located in, HDA PMID:21533090
- MFP2: located in, HDA PMID:21533090
- BAG6 (BCL-2-associated athanogene 6): located in, HDA PMID:21533090
- AT5G25440: located in, HDA PMID:21533090
- AT2G28490: located in, HDA PMID:21533090
- PAP14: located in, HDA PMID:21533090
- AT1G35610 (Cysteine/Histidine-rich C1 domain family protein): located in, HDA PMID:21533090
- CLASP: located in, HDA PMID:21533090
- ACO2: located in, HDA PMID:21533090
- AT1G24510: located in, HDA PMID:21533090
- AT1G07820: located in, HDA PMID:21533090
- PHT1;4: located in, HDA PMID:21533090
- AT4G18670: located in, HDA PMID:21533090
- AT5G59970: located in, HDA PMID:21533090
- AT5G12970: located in, HDA PMID:21533090
- QKY: located in, HDA PMID:21533090; IDA PMID:25256344; IEA
- AT1G31730: located in, HDA PMID:21533090
- AT2G03510: located in, HDA PMID:21533090
- SVL1: located in, HDA PMID:21533090
- AT2G43800: colocalizes with, IDA PMID:30113309; IBA
- ATR: located in, HDA PMID:21533090

GO term: plasmodesma
A fine cytoplasmic channel, found in all higher plants, that connects the cytoplasm of one cell to that of an adjacent cell.
Identifier: GO:0009506
Synonyms: plasmodesmata
Parent terms: is a cell-cell junction; part of symplast
Child terms with annotated genes: plasmodesmatal desmotubule (5); plasmodesmatal plasma membrane (1); secondary plasmodesma (1)
